Transcription factor: EBF2 (EBF transcription factor 2)
Species: Homo sapiens
Database: ChEA3 tissue library, breast
Content: genes co-expressed with the factor in samples of this tissue

Co-expressed genes (300):
TEK, LDB2, BTNL9, CD34, PTPRB, EBF1, CLEC3B, CD300LG, SVEP1, CD36, S1PR1, DIPK2B, APOLD1, SLIT3, MEOX2, SCN4A, CLEC14A, JAM2, CDH5, EMCN, FAM13C, ITIH5, ECM2, PDE2A, ACVRL1,
GDF10, ADGRL4, LILRB5, HSPB2-C11orf52, MEOX1, PLAC9, GIMAP8, SCN4B, EBF3, ANGPTL2, FLT1, GPIHBP1, SEMA3G, LYVE1, GJA4, CFD, LHFPL6, KDR, RBP7, FOLR2, ECSCR, RAMP2, CYYR1, LPL, PALMD,
DPT, PCDH12, ANK2, OLFML1, GIMAP6, MFAP4, COL6A6, CCL14, HSPA12B, EPAS1, VEGFD, CCL15-CCL14, TBX5, TBX15, CRHBP, THBS4, FAM162B, PECAM1, DAAM2, SERPINF1, FILIP1L, SHE, ARHGEF15, GALNT16, TCN2,
RHOJ, JCAD, GSN, PODN, RUNX1T1, AQP1, CXCL12, ROBO4, RP5-1052I5.2, KCTD12, SERPING1, CD93, C1QTNF7, RNASE1, AQP7, TGFBR3, ANGPTL1, HSPB6, VWF, SPARCL1, LMOD1, TNN, NOTCH4, SCARA5, PLVAP,
IGSF10, NPR1, ADAMTS5, ADCY4, FMO2, F8, AOC3, TIE1, CCDC69, ENPP2, IGF1, OGN, ABCA9, ITGA1, PARM1, PLPP3, EGFLAM, TCF4, IRAG1, CLDN5, ATP1B2, ALDH1A2, PLPP1, CNRIP1, SH2D3C,
COX4I2, CYGB, LAMA4, CHRDL1, TMEM37, CCDC3, ARHGAP31, SYNPO2, SORBS1, DCN, PI16, TNS1, ZNF423, PLSCR4, KLF2, RASIP1, GIMAP1-GIMAP5, NOSTRIN, RCAN2, CPXM2, SHROOM4, PDK4, C1QTNF1, GPX3, DOC2B,
ENPEP, AQP7P1, FBLN5, SCARF1, APOL3, PLN, NRN1, HRC, ADAMTS18, AVPR1A, PEAR1, KANK3, ENG, SASH1, DCHS1, ADAM33, FZD4, ACACB, COL15A1, MGLL, P2RY14, CHL1, RAPGEF3, PDGFRB, RECK,
LEP, RGCC, LIMS2, RGL1, RASL11A, ABCA8, DEPP1, CA4, CCDC80, PTH1R, ST6GALNAC3, ATOH8, KLF9, FXYD1, ADGRA2, MMP23A, TNXB, SSC5D, PCOLCE2, CIDEC, ADRA2A, ZCCHC24, DDR2, TMEM204, CPED1,
CBLN1, CD302, PDZRN3, CPM, FHL1, CD248, NID1, ABI3BP, PDGFD, AC255361.1, ITGA7, TCF15, ARHGEF40, ABCA10, TNS2, MAN1C1, PKDCC, PPP1R12B, NHSL2, CSF1R, PDE1A, RBMS3, KLF4, PDGFRL, FRY,
CLIC5, ELMO1, ANKRD29, AL513122.2, PNMA8B, SNRK, KCNAB1, EPB41L2, RAI2, GYPC, A2M, GALNT15, C1R, PLIN1, GPD1, HPSE2, ABCA6, PALM, BMX, KLHL3, SLC19A3, PLXNA4, TPPP3, PRELP, SYNPO,
KANK2, EHD2, SPRY1, LRP1, DLL4, RDH5, SMOC2, PTGIS, FBLN2, CDH23, GPRC5B, PHLDB1, ITGA9, DEFB132, HSPB7, SIK2, HSPG2, HIC1, CTD-3162L10.5, ISLR, ADH1B, AFAP1L1, RNASE4, LGMN, RASGRF2,
MCAM, STARD9, TBC1D2B, TACR1, CLEC1A, EZH1, ZFP36, TIMP3, ACE, LGI4, IGF2, GNG2, EDNRB, LAMA2, DNAAF9, RERGL, CBX7, SPTBN1, CCN5, TACC1, ACVR1C, GPR34, GPR4, GAS7, ADCYAP1R1
